Gene set: PMC4049685 F2
Species: Homo sapiens
Database: Enrichr library PFOCR Pathways 2023
Study: PMC4049685
Set type: genes read from a pathway figure of a published paper
Resource: https://pfocr.wikipathways.org/

Genes (15):
- ARRB1 (arrestin beta 1)
- BAD (BCL2 associated agonist of cell death)
- CDA (cytidine deaminase)
- DVL1 (dishevelled segment polarity protein 1)
- E2F4 (E2F transcription factor 4)
- EGF (epidermal growth factor)
- EGFR (epidermal growth factor receptor)
- GRB2 (growth factor receptor bound protein 2)
- JUN (Jun proto-oncogene, AP-1 transcription factor subunit)
- KRAS (KRas proto-oncogene, GTPase)
- MYC (MYC proto-oncogene, bHLH transcription factor)
- RALGDS (ral guanine nucleotide dissociation stimulator)
- SMAD2 (SMAD family member 2)
- SMAD4 (SMAD family member 4)
- UNK (unk zinc finger)
